# abnormal t follicular helper cell morphology

Organism: Mus musculus (genes given as human orthologs)
Source: Harmonizome dataset MPO Gene-Phenotype Associations
Set type: phenotype
Association: gene-phenotype associations from phenotyping studies of knockout mice
Measurement: association by various assays depending on phenotype

any structural anomaly of a CD4-positive, CXCR5-positive, CCR7-negative alpha-beta T cell located in follicles of secondary lymph nodes that expresses high levels of BCL-6, ICOS and PD1 and stimulate follicular B cells to undergo class-switching and antibody production (Mammalian Phenotype Ontology, MP_0010184)

Genes (9):
- BATF (basic leucine zipper ATF-like transcription factor)
- BCL6 (BCL6 transcription repressor)
- ID3 (inhibitor of DNA binding 3)
- ITFG2 (integrin alpha FG-GAP repeat containing 2)
- PNP (purine nucleoside phosphorylase)
- RC3H1 (ring finger and CCCH-type domains 1)
- SCARF1 (scavenger receptor class F member 1)
- TNFSF15 (TNF superfamily member 15)
- TNIP1 (TNFAIP3 interacting protein 1)

Link: http://www.informatics.jax.org/searches/Phat.cgi?id=MP:0010184
